Organism: Mus musculus
Source: miEAA, NPInter mature

microRNAs (59):
mmu-miR-106a-5p, mmu-miR-106b-5p, mmu-miR-1193-3p, mmu-miR-1298-5p, mmu-miR-135a-5p, mmu-miR-135b-5p, mmu-miR-136-5p, mmu-miR-141-3p, mmu-miR-142a-3p, mmu-miR-17-5p, mmu-miR-181a-5p, mmu-miR-181c-5p, mmu-miR-182-5p, mmu-miR-185-5p, mmu-miR-186-5p, mmu-miR-1928, mmu-miR-199a-5p, mmu-miR-199b-5p, mmu-miR-19a-3p, mmu-miR-200a-3p, mmu-miR-20a-5p, mmu-miR-20b-5p, mmu-miR-24-3p, mmu-miR-290a-5p, mmu-miR-292a-5p,
mmu-miR-293-5p, mmu-miR-30a-5p, mmu-miR-30b-5p, mmu-miR-30c-5p, mmu-miR-30d-5p, mmu-miR-30e-5p, mmu-miR-320-3p, mmu-miR-335-5p, mmu-miR-3473a, mmu-miR-370-3p, mmu-miR-376c-3p, mmu-miR-377-3p, mmu-miR-384-3p, mmu-miR-486a-5p, mmu-miR-490-3p, mmu-miR-493-3p, mmu-miR-495-3p, mmu-miR-497a-5p, mmu-miR-500-3p, mmu-miR-501-3p, mmu-miR-5124b, mmu-miR-542-3p, mmu-miR-582-5p, mmu-miR-590-5p, mmu-miR-6361,
mmu-miR-6369, mmu-miR-6383, mmu-miR-6410, mmu-miR-6413, mmu-miR-6540-5p, mmu-miR-682, mmu-miR-876-5p, mmu-miR-882, mmu-miR-93-5p

microRNA set: NONMMUG037077
